# burkitt lymphoma cell line

Organism: Homo sapiens
Source: Harmonizome dataset TISSUES Text-mining Tissue Protein Expression Evidence Scores
Set type: tissue
Association: protein-tissue associations from automated text-mining of biomedical literature
Measurement: association by text-mining

Genes (881):
MAPRE1 MAPRE2 CLIP1 IFNA1 IL2 CD22 DCTN1 CD19 NCAM1 GNG8 COLQ CR2 CEP97 B2M IFNA2 CLASP2 APC KIF18B IFNB1 MYC HLA-A ANXA5 IFNAR2 CADM1 TP53
CD40 SLAIN2 PDLIM7 CD4 B3GAT1 IGHV3-30 CASP3 IFNA4 CD37 CFI BCL7A MTUS2 BCL2L1 CLASP1 C1QBP FMN1 MACF1 LYN BCR TNF COA8 PRF1 CD58 BACH2 AMER2
ICAM1 BCL2 MIDEAS HLA-B IFNAR1 NUGGC CD79A BAX TFRC AICDA TMEM132D MS4A1 SYK IQGAP1 IL4 POLM IFNA8 GAS2 TF CASP8 CD59 STIM1 CKAP5 CD79B STAT2
CRIPT CIITA ITGA4 LARP1B PARP1 IFNA17 B3GNT5 CDK2 IFNA7 CD209 DIAPH2 DUT MAP4 CD40LG FCGR1A CD74 CD38 IPO4 RBPJ CD81 CD5 CFH STX1B CSF2 CASP9
STAT6 KIF4A MISP KIF17 CR1 MAPRE3 TGFB1 IL2RA BCL6 CD55 BCL7C HLA-DRB1 AGBL2 IFNA21 AURKB CALR IGLV7-43 NXF1 RFXANK JUN TYK2 TUBA1A SGO2 TRAC YY1
LPO STAT1 RAB8A ATAD3B IFNA10 BLK FASLG CDKN1A FN1 AKT1 CD69 PLK3 FGR B3GNT4 BCL2L11 CD86 TNFSF13B RARRES1 FUT7 NFKBIA AMER3 PDE4DIP BTK JAK1 B3GNT1
PAFAH1B1 REXO4 FCGR2B H3-7 PDCD2 MLPH H3-3A H3-3B HSPD1 UBN1 CD80 PTPN11 CDK4 RFTN1 HRAS CDKN2A TNFSF10 ATR C1QL3 CXCL9 CEP164 ISG15 HDAC6 SDC1 KLRK1
GZMB RNASEL CASP6 SRC SPACA3 CHL1 ITGAL CDA RAC3 FADD FOS RAC1 ICAM3 PLCG2 TRAF5 BIRC5 APAF1 ITGAM CLEC4M ZCCHC7 CCND1 CD44 LGALS7 CCND3 ZMYM4
EVI2A IFI16 CEP43 CD9 GAPVD1 PCSK9 ARHGEF4 OAS1 KLRD1 HLA-C NUMBL ALB CD2 C4B SPAST C1S ITGA5 CD34 FYN CFP MAP2 IL15 HDAC9 PAX5 PIGL
SPIB TRAF3 AIM2 CDKN1B XIAP MAPT PTPN3 IRF7 C20orf144 FUT9 ULBP1 ZNF7 AIFM1 PBX1 USP17L2 PTPRD A4GALT STX1A MAD1L1 PTPN12 IFNGR1 MGMT BTN3A1 CAT DNASE2
FCRL5 MEF2D TBCB DIDO1 IL10 PTPN18 RAB27A COPS5 POLH CANX CD6 ANKS1B C1R ANKRD26 BIRC2 RNASEH2A WASF2 IGKC HOXD4 REL KIR2DL3 HLA-DPA1 MYCL MYO5A RELB
CARD17P ARHGDIA GTF2B TACC3 DNAH14 DNAH12 WNT16 MPLKIP B3GALNT1 CD7 H1-2 HSPA4 SLC5A8 IL1B PDE12 ADA IL1A MINK1 ABL2 DNASE1L3 PCDHA2 VCAM1 TCF3 TGFB2 ORC3
RFX1 ECH1 IMPDH2 TOP1 HDAC3 BOP1 PKN1 DHFR USP15 IFT172 PLXNB3 NDRG3 BAIAP2 SORBS1 NFKBID KIR2DL1 TTBK2 KAT2A CHST7 MAPKAP1 TAPBP CASP7 HLA-DMB DNAH5 NUP155
KLRC1 KMT5B EBNA1BP2 MTHFS GBX1 HLA-E CENPE BUB1B CDC42 RENBP B3GNT3 SRPK2 ABCB1 STAT3 CRKL PTPA NUBPL CYB5R5 HOXC6 FGFR1 LIG1 CDK6 PNMA6A CNTN5 FAU
PEX3 ALX3 KMT2B TNFRSF8 PAK1 NPRL3 CXCR5 IGH DNMT3B CD53 GPC2 KANK1 NAPG FCGR3A ACTG1 ACTB BCCIP CTTN CYB5R4 CNN2 FLOT2 CDK1 CD63 CD247 WEE1
TXN ATF7 ITGA6 GSTA3 LSP1 ODC1 GSTA4 TNFSF15 KPNA3 GSTA2 TK1 TNFRSF1A FUT6 KIF3A GSTA1 DNAH9 IL9R CYB5R1 BTF3 TMBIM4 STAG3 CYB5R2 IPO5 NRG4 NR0B2
GSK3B KMT2A IFNA13 HEMGN TOP3A CD82 ELP3 PIGY RIPK2 PSMB10 IRF9 DYNC1LI1 BLOC1S2 CBL SP1 IRF1 ETS1 APOBEC2 COLEC10 HDAC1 NOMO1 CERS5 PRKDC MCRIP2 VIL1
DYNC1H1 BANK1 CCNB1 FCSK CCR7 TYR MAPK14 TSPO MICA CALM3 LONP1 CALM2 CD3D MIR148B CALM1 KIF22 APBA1 SERPINB6 GTSE1 ZW10 ZFP36L2 GOLIM4 CNTLN LTA ERVW-1
ALOX5 PRAME LRPAP1 KIF5B FMNL1 GIPC2 CD48 CXCL13 JAK3 CDK5RAP2 SOD2 CD33 SEBOX ORAI1 GPC6 PEBP1 LAMP1 GLB1 KLHL27 TAF15 APC2 POLL GALK1 RAB23 STEAP3
KIFAP3 SUMO2 KIF11 XPO1 LCK SMUG1 ELK3 TERT GSTP1 SEPTIN4 SAG IFNG TNFRSF21 XBP1 COG1 PFKFB4 OR10A4 CTLA4 HSPA14 ABL1 NOTCH1 ST8SIA2 ASPA LGALS1 GPC5
TEC IMPDH1 RETREG1 LAMP2 RANGAP1 RANBP1 CDKN2B POLI ITSN1 PPFIA3 NEGR1 PAM16 ATL2 MIR17 CD46 PPFIA1 ZBTB16 DNMT3A GAB1 STMN1 SFRP5 ACVR1C BATF NUMA1 MMP10
MIR98 ZEB1 CLC ST8SIA6 LARS1 NFKBIB SFRP4 CAND2 CHST6 CRADD FUT3 POMP CHST2 DOCK2 MGAT5 ID4 NFKBIE GET4 SPAG5 CLCF1 NMS DOCK5 LARGE2 DDR1 CBX7
DOK1 RECQL RCC1 GPC4 ARHGEF2 KCNAB2 KIF2C NUF2 NBAS FAT2 UNG DNMT1 FUT5 ZFP36L1 TP53INP1 IL4R AKAP9 PSIP1 PLXNA2 SYCP1 FOXP1 XPNPEP1 MYO15A JDP2 DIAPH3
ELOC UBD SP3 KLK2 TUBE1 SYTL4 AMPH ACVR1B SMURF2 TLR9 ST3GAL3 SFTPA2 WNT9B MYO10 ATL1 NUTF2 RHOD AFM GADD45B EXO1 MYBL1 BUB3 CPSF4 DCTN2 MIRLET7B
UCHL3 SFRP1 CA7 FZD6 CLPP TIMD4 SGO1 REV3L KAT2B APOBEC3G RHOQ SERPINA9 TNFSF9 GJA1 TBCE SUMO3 KPNA1 NLRP2 IGBP1 ESPL1 FZD7 AXIN1 NEK2 GATA5 CHGA
PLK1 DCK NAV1 HLA-DQB1 IL24 NFATC2 SYCP3 DVL3 GAPDH PI3 RBMS2 MAP1B TPX2 RAD50 RING1 CDH2 PFKP TEK ID3 SLC35B2 C3 XCL1 BLNK TBP FOXO3
SLC22A3 ADNP PPL BAG6 SLC22A2 WNT3 PARVA PIKFYVE SMS SKP2 MRC1 HSPB8 HYLS1 CDC25C PDXK MYRF CDC6 TRPM5 KNL1 ALOX15 CLEC12A RANBP2 ZEB2 ST3GAL4 HOXC4
BCL3 TNNT3 NELL2 RBSN CREBBP IFIT3 NPEPPS IRS2 ENO3 UBE2D2 HNRNPK COIL SDC2 ACOT1 NUCLEOLIN FUT4 ASRGL1 PAG1 KRT81 PDE6D PEX2 ACSL1 NIN NBN OXA1L
ADH5 SET GPC1 SFTPA1 ELN XRCC4 RAPGEF1 RECQL4 RAD21 SRSF2 GCSAM NEU2 AMPD2 IL7 PRC1 PDIA6 VDAC1 PCNT TEP1 UBQLN1 ENTPD1 DST ESR1 PLXNB1 DAXX
SLC22A1 CKAP2 WNT10A CFB CLCN5 CLEC4G FXYD5 CBFA2T3 MST1R ASNS KDM1A SPN LYZ CD68 RAP2A AMER1 DAPK1 PNP ST6GAL2 CORO1A CCR6 CSAD IFNE KPNA2 NCR1
WNT7A TXNRD1 CD200R1 PTK2 PSPH DIABLO ISG20 BIRC3 EBAG9 MNDA NME4 NME3 NELL1 SPTA1 CDH13 CDR2 USH2A PTS LATS2 ARHGEF1 NBPF10 DPP9 GRB2 TSPAN1 MSH2
PLS1 PXN SERPINA2 CACNA2D4 ID1 TERF2 RAE1 ULBP3 ANK3 CD84 STEAP1 USO1 UTY ROCK1P1 MIR96 NFE2 FLNB APBB1 DTYMK PVR PGAM2 ELF3 NAPEPLD E2F4 ATAD3A
CD164 POU2F1 FRMD6 PLK4 DPP8 KCNG1 EIF2AK2 EEA1 ABCC3 PARP2 HDAC8 MRAP PCNA FANCB SENP1 PRMT5 SBDS PGAM1 INHBA ARHGAP1 RGS19 PRDX5 TERF1 CD52 H2AC14
H2AC7 STAP2 H2AC12 PHB1 SRSF1 BPGM H2AJ PLEK RIPK1 MACROH2A2 RHEB LGALS8 H2AC17 H2AB2 H2AB1 RARB H2AZ2 H2AC11 ZNF79 MAF TYMS DLC1 LCP2 CRK EIF4G1
MYB TNFRSF10B H2AC8 H2AC4 ROCK1 SDC4 TNFAIP2 BANF1 ATAD2 FZD3 SLC29A1 YME1L1 ADAMTS2 HOXA4 DLG4 SUV39H1 TNFRSF9 RNASE1 HMOX2 FCGRT TMTC1 LY9 EMG1 CETN2 MACROH2A1
HMGB3 CFL1 VAMP2 ARHGAP32 TLR3 REXO1L1P
